Organism: Drosophila melanogaster
Source: Gene Ontology annotations
Aspect: biological process
Evidence codes: IMP mutant phenotype

Genes annotated directly (1):
- Sirup (Starvation-upregulated protein): involved in, IMP PMID:24954416

GO term: positive regulation of succinate dehydrogenase activity
Any process that activates or increases the frequency, rate or extent of succinate dehydrogenase activity.
Identifier: GO:1904231
Synonyms: positive regulation of fumarate dehydrogenase activity; positive regulation of fumarate reductase activity; positive regulation of fumaric hydrogenase activity; positive regulation of succinate oxidoreductase activity; positive regulation of succinate:(acceptor) oxidoreductase activity; positive regulation of succinate:acceptor oxidoreductase activity
Parent terms: is a positive regulation of oxidoreductase activity
